Organism: Mus musculus
Source: miEAA, NPInter mature

microRNAs (3):
mmu-miR-193a-3p, mmu-miR-29b-3p, mmu-miR-361-5p

microRNA set: Prim1
